Phenotype: decreased width of the head
Species: Xenopus tropicalis
Database: Xenbase phenotype annotations
Description: skinny or decreased width of the head.
Identifier: XPO:0103827
Synonyms: skinny head

Genes whose perturbation gives this phenotype (5):
- pnhd (pinhead): morpholino injection PMID:14745953
- zmym2 (zinc finger MYM-type containing 2): morpholino injection PMID:32891193
- pax9 (paired box 9): CRISPR PMID:32813698
- ctnnbl1 (catenin beta like 1): morpholino injection PMID:14745953
- thra (thyroid hormone receptor alpha): TALEN PMID:29126198
